GO term: threonine-tRNA ligase activity
Species: Drosophila melanogaster
Database: Gene Ontology annotations
Description: Catalysis of the reaction: ATP + L-threonine + tRNA(Thr) = AMP + diphosphate + L-threonyl-tRNA(Thr).
Identifier: GO:0004829
Synonyms: threonyl-tRNA synthetase activity
Parent terms: is a aminoacyl-tRNA ligase activity
Aspect: molecular function
Evidence codes: IBA biological aspect of ancestor; IEA electronic annotation; TAS traceable author statement

Genes annotated directly (1):
- ThrRS (Threonyl-tRNA synthetase): enables, TAS PMID:26761199; IEA; IBA
